Organism: Homo sapiens
Source: Orphanet rare diseases and associated genes

Associated genes (1):
- GRIN2A (glutamate ionotropic receptor NMDA type subunit 2A): disease-causing germline mutation(s), PMID:27683935

Disease: Developmental and epileptic encephalopathy with spike-wave activation in sleep
Continuous spikes and waves during sleep (CSWS) is a rare epileptic encephalopathy of childhood characterized by seizures, an electroencephalographic (EEG) pattern of electrical status epilepticus in sleep (ESES) and neurocognitive regression in at least 2 domains of development.
Identifier: ORPHA:725
Parent terms: is a Childhood-onset epilepsy syndrome
